Organism: Homo sapiens
Source: Harmonizome dataset Roadmap Epigenomics Histone Modification Site Profiles
Set type: histone modification site profile
Association: gene-histone modification site profile associations by modification of histone near gene in cell or tissue
Measurement: histone DNA-binding by ChIP-seq

Genes (543):
A1BG-AS1, AARD, ABCA13, ACADL, ACCSL, ADAM12, ADAMTS12, ADAMTS14, ADAMTS15, ADAMTS3, ADAMTS9, ADARB2-AS1, ADGRB3, ADRA1A, ADRA1D, AEBP1, AGTR1, AK4, ALOX15, ALOX5, AMPD3, ANKK1, ANO3, ANTXR1, APBB1,
APOE, AQP3, ARFGEF3, ARHGAP20, ARMCX4, ARNT2, ASXL3, ATOH1, ATOH7, ATP1B2, B3GNT5, BARHL2, BARX2, BCRP2, BEND6, BMAL2, BMERB1, BMP8A, BNIP3, BRINP3, C1orf21, C1QL1, C1QL3, C22orf31, C2CD4C,
C8orf34, CA12, CABCOCO1, CALHM6, CAMSAP3, CAP2, CCDC136, CCDC170, CCDC175, CCDC178, CCDC197, CCDC27, CCDC3, CCDC60, CCDC74B, CCDC78, CCR7, CD163L1, CD3E, CD3G, CD8A, CDC14B, CDS1, CFAP58, CGA,
CHST10, CHST6, CHST9, CIBAR1-DT, CLDN7, CLDN9, CLGN, CLSTN3, CNFN, CNKSR2, CNTNAP5, COL18A1, COL19A1, COL4A1, COL4A2, COL6A5, COL9A3, CPAMD8, CPE, CPED1, CPLX3, CPNE5, CPNE7, CPT1C, CREG2,
CRLF1, CRMP1, CRYBB2, CSDC2, CSF3R, CST6, CTPS2, CXCL1, CYBRD1, CYP27C1, CYP2J2, CYP4F2, CYP7B1, DBN1, DCHS1, DCLK1, DCLK2, DIPK1C, DKK2, DLG5, DMRTA1, DNAI2, DOCK11, DPEP1, DPYSL3,
DSC3, DYRK3, DYSF, DZIP1L, EDARADD, EFNA5, EGFR, ELMO1, ELOVL4, EMID1, ENHO, ENO4, EPHA7, EPPIN, EPPIN-WFDC6, ERICH5, ERN2, ERVMER34-1, ETNK2, EVC2, EYA1, F2R, F3, FAM120A2P, FAM133A,
FAM135B, FAM149A, FAM167A, FARP1, FBLIM1, FBLN1, FBXL16, FBXL7, FCER2, FFAR4, FGF14, FGF2, FGFBP1, FHIP1A, FIGN, FLJ22184, FMN2, FMNL1, FOLH1, FOSL1, FRMD4B, FRRS1L, FSTL5, GAB3, GABRA4,
GALNT13, GAMT, GARIN1B, GCKR, GDF11, GDI1, GFPT2, GGTA1P, GHR, GIPC2, GJB6, GLB1L3, GMNC, GNG11, GPR158, GPR20, GPR37, GPR62, GPRC5A, GPX8, GRAMD2A, GRIA3, GRIK1, GRIK2, GRIN1,
GRIN2D, GRIN3B, GSG1L, GUCY1B1, GULP1, H2BC8, H3C12, H3C7, HAP1, HAS3, HCN1, HDAC8, HDGFL3, HES2, HEYL, HHATL, HLA-DPB2, HLA-DQA1, HLA-L, HMX1, HNF1B, HR, HSPB2, HSPB2-C11orf52, HTR3A,
HTRA1, ICAM5, ID3, IGDCC3, IGSF9, IL11, IL1RAPL1, IL21R, IL22RA2, INKA1, INPP4B, IRX5, ITGA1, ITGA9, ITIH2, ITK, ITPR1, KCNA4, KCND2, KCNG3, KCNH1, KCNH7, KCNJ2, KCNK9, KCNQ5,
KHDRBS2, KHDRBS3, KIF7, KLC3, KLF4, KLHL30, KLK3, KREMEN2, KRT75, KRTAP10-6, KRTAP10-9, KRTAP2-1, KRTAP4-8, KRTAP5-10, KRTAP5-11, KRTAP5-9, KY, LAMA4, LAMB1, LAMC1, LCE5A, LEMD1, LEUTX, LGI1, LHCGR,
LHX5, LHX9, LIF, LILRA5, LINC00304, LINC03042, LKAAEAR1, LMOD1, LMTK1, LOC100129620, LOC100130417, LOC100132111, LOC153684, LOC286189, LOC389033, LOC643802, LOC653486, LOXL2, LRRC10B, LRRC15, LRRC25, LRRC3B, LRRC8C, LRRC8C-DT, LRRK2,
LUZP2, MAG, MAP2, MARCHF11, MATK, MATN2, MCAM, MDGA2, MEOX2, MFAP2, MIR100HG, MIR1260A, MIR218-2, MIR23C, MIR299, MIR4262, MIR4488, MIR4634, MIR596, MIXL1, MMP16, MPZL2, MS4A7, MSC, MSRB3,
MTMR8, MTNR1B, MUC12, MYCN, MYH11, MYLK, MYO10, MYO3A, MYO7B, NALCN, NAP1L3, NBPF3, NEBL, NEGR1, NETO2, NFE2L3, NID2, NKAIN1, NLGN2, NLGN4X, NMNAT2, NMU, NMUR1, NOL3, NOL4,
NPBWR1, NPPB, NPW, NPY2R, NRG3, NRROS, NXPH1, NXPH3, OLFML2A, OPCML, OPRD1, OR1D2, OR1N2, OR3A1, OR4F15, OR7A10, OR8B8, OSBPL6, OTOP1, OTOP3, OTX2, PAEP, PAK5, PAK6-AS1, PAPOLB,
PARM1, PCDHGA11, PCDHGB3, PCDHGC4, PCP4L1, PDLIM4, PDZRN4, PELO, PENK, PERP, PEX5L, PHF6, PHOSPHO1, PHYHIPL, PIK3CD, PLA2G2D, PLAU, PLCE1, PLD5, PLEKHA7, PLEKHG2, PLEKHO1, PLPP4, PLPPR4, PLPPR5,
PLXND1, PNPLA3, PODN, PODXL, PPM1N, PPP1R42, PRAMEF12, PRDM12, PRDM5, PROKR1, PRR15, PRSS33, PTCHD4, PTGS2, PTH2R, PTPN3, PTPRG, PTPRK, PVALEF, PXDC1, RAB3C, RADX, RASGEF1C, RASL12, RASSF5,
RBMS1, REEP2, REM1, RFX6, RGS4, RGS8, RHBDF1, RIIAD1, RND3, RPRML, RSPH4A, RTBDN, RTN4RL2, RUNX1T1, RYR2, S1PR3, SALL4, SCGB1C1, SCIN, SCN8A, SCNN1B, SCRN1, SEMA6D, SFRP2, SH3BP4,
SH3GL2, SIGLEC6, SIM1, SLAIN1, SLC16A10, SLC24A3, SLC26A8, SLC2A2, SLC2A6, SLC34A2, SLC34A3, SLC35F3, SLC38A3, SLC5A7, SLC6A20, SLC7A2, SLIT2, SLIT3, SMIM43, SMOC2, SNCAIP, SNX12, SNX22, SORCS1, SORCS3,
SOX13, SOX2, SP7, SP8, SPARC, SPRY4, ST8SIA5, STAC, STOX2, STX11, SYDE1, SYN1, SYNDIG1, TAS2R40, TBX20, TBXA2R, TCERG1L, TCF24, TEAD3, TF, TFAP2E, TGFB2, THBS1, THSD7A, TIMP4,
TLL2, TMEM121B, TMEM125, TMEM132D, TMEM145, TMEM158, TMEM196, TMEM63C, TNNI3, TPD52L3, TRIB2, TRIM72, TRNP1, TRPA1, TRPC4, TSC22D3, TSIX, TSPAN33, TTC34, TTLL6, TTLL7, UBQLN2, UCP1, UGT1A6, UGT8,
UNC5D, UST, UTF1, UXT, VASH1, VN1R10P, VTRNA2-1, WDR86, WFDC2, WIF1, WIPF3, WNT2, WTIP, WWC2, YBX2, ZBTB8A, ZNF804A, ZNF853

Set: H3K27me3_Rectal Mucosa
